Organism: Homo sapiens
Source: MSigDB 2026.2.Hs, GO biological process

Members (18):
SOD2 MIR24-1 FAS LCN2 DUOXA2 ADCY10 DUOXA1 CD36 GRIN1 PLCG2 RAB27A MIR675 TLR4 CYBA ADGRB1 SLC5A3 TLR6 ZNF205

Gene set: GOBP_POSITIVE_REGULATION_OF_REACTIVE_OXYGEN_SPECIES_BIOSYNTHETIC_PROCESS
positive regulation of reactive oxygen species biosynthetic process
Exact source: GO:1903428
